Organism: Danio rerio
Source: FishEnrichr library GO Biological Process 2018
Set type: genes annotated to a Gene Ontology biological process

Genes (15):
ighz, si:ch211-270n8, igic1s1, ighv2-1, ighv6-2, ighv4-7, ighv4-2, ighd, c1qa, c1qb, si:ch211-1a19, c1qc, ighv4-5, si:ch211-180a12, ighv4-1

Set: complement activation, classical pathway (GO:0006958)
